GOBP_POSITIVE_REGULATION_OF_CELL_CELL_ADHESION_MEDIATED_BY_CADHERIN
Homo sapiens, MSigDB 2026.2.Hs, GO biological process

positive regulation of cell-cell adhesion mediated by cadherin

Exact source: GO:2000049

Members (9):
- TJP1 (tight junction protein 1)
- SERPINF2 (serpin family F member 2)
- SMAD7 (SMAD family member 7)
- ADAM19 (ADAM metallopeptidase domain 19)
- FOXA2 (forkhead box A2)
- AFDN (afadin, adherens junction formation factor)
- FOXA1 (forkhead box A1)
- DENND6A (DENN domain containing 6A)
- PTPRU (protein tyrosine phosphatase receptor type U)
